Organism: Escherichia coli K-12
Source: Gene Ontology annotations
Aspect: biological process
Evidence codes: IBA biological aspect of ancestor; IDA direct assay; IEA electronic annotation; IMP mutant phenotype

Genes annotated directly (7):
- rpmE (50S ribosomal subunit protein L31): acts upstream of or within, IMP PMID:28238762
- infA: involved in, IEA; IBA
- IF-2: acts upstream of or within, IDA PMID:4943554 | involved in, IEA; IBA
- infC: involved in, IEA; IBA
- yciH (putative translation factor): involved in, IEA
- fmt (10-formyltetrahydrofolate:L-methionyl-tRNA(fMet) N-formyltransferase): involved in, IEA
- IF2-beta': involved in, IEA

Complexes and other annotated entities (1):
- Translation initiation factor complex: involved in, IEA

GO term: translational initiation
The process preceding formation of the peptide bond between the first two amino acids of a protein. This includes the formation of a complex of the ribosome, mRNA or circRNA, and an initiation complex that contains the first aminoacyl-tRNA.
Identifier: GO:0006413
Synonyms: translation initiation
Parent terms: is a metabolic process; part of translation
Child terms with annotated genes: cytoplasmic translational initiation (1)
